# calcium-dependent self proteolysis

Organism: Rattus norvegicus
Source: Gene Ontology annotations
Aspect: biological process
Evidence codes: ISO sequence orthology; ISS sequence or structural similarity

The calcium-dependent hydrolysis of proteins into smaller polypeptides and/or amino acids by cleavage of their own peptide bonds.

Genes annotated directly (2):
- Capn3 (calpain 3): involved in, ISS; ISO
- Capn8 (calpain 8): acts upstream of or within, ISO

Identifier: GO:1990092
Parent terms: is a self proteolysis
